Organism: Homo sapiens
Source: Harmonizome dataset GWAS Catalog SNP-Phenotype Associations
Set type: phenotype
Association: gene-phenotype associations by manual GWAS curation
Measurement: genetic association by data aggregation from genome-wide association and other genetic association studies

Genes (7):
KNG1, HRG, ABO, F11, F5, AGBL1, TSBP1

Gene set: Activated partial thromboplastin time
The time required for the appearance of FIBRIN strands following the mixing of PLASMA with phospholipid platelet substitute (e.g., crude cephalins, soybean phosphatides). It is a test of the intrinsic pathway (factors VIII, IX, XI, and XII) and the common pathway (fibrinogen, prothrombin, factors V and X) of BLOOD COAGULATION. It is used as a screening test and to monitor HEPARIN therapy. (Experimental Factor Ontology, EFO_0004310)
Link: https://www.ebi.ac.uk/gwas/search?query=Activated partial thromboplastin time
